oxidoreductase activity, acting on paired donors, with oxidation of a pair of donors resulting in the reduction of molecular oxygen to two molecules of water
Dictyostelium discoideum, Gene Ontology annotations

Catalysis of an oxidation-reduction (redox) reaction in which hydrogen or electrons are transferred from each of two donors, and molecular oxygen is reduced to two molecules of water.

Identifier: GO:0016717
Parent terms: is a oxidoreductase activity, acting on paired donors, with incorporation or reduction of molecular oxygen
Child terms with annotated genes: acyl-CoA desaturase activity (4); sphingolipid delta-4 desaturase activity (1); acyl-lipid (8-3)-desaturase activity (1)
Aspect: molecular function
Evidence codes: IBA biological aspect of ancestor; IEA electronic annotation

Genes annotated directly (6):
- DDB_G0273105 (cytochrome b5 domain-containing protein): enables, IEA
- DDB_G0273837 (delta 9 fatty acid desaturase): enables, IEA
- DDB_G0288801 (cytochrome b5 domain-containing protein): enables, IEA
- DDB_G0294553 (delta 5 fatty acid desaturase): enables, IBA; IEA
- fadA (delta 5 fatty acid desaturase): enables, IBA
- fadB (delta 5 fatty acid desaturase): enables, IBA

Further genes annotated to more specific terms (1):
- desA (dihydroceramide desaturase)
